KM12
Homo sapiens, Enrichr library NCI-60 Cancer Cell Lines

Set type: genes highly expressed in a cancer cell line relative to other lines
Resource: http://biogps.org/downloads/

Genes (179):
ACSL6, ADCY1, AGR2, AHCYL2, ANO1, AP4E1, AQP5, ARPC4, ATP1B1, ATP2B3, ATP5F1D, B3GNT3, BBLN, BCKDHB, BTRC, CABP1, CADM4, CALB1, CARMIL1, CD209, CD55, CDX1, CEACAM3, CEACAM5, CLDN10,
CNKSR1, CNTNAP2, COL17A1, COX6A1, CTBP2, CTNNB1, CXCL1, CXCL3, DLG3, DOC2A, DOCK6, DTX2, DUSP4, EHF, EIF5A, ELN, EPB41L1, ESRRA, ETHE1, FA2H, FBXO40, FERMT1, FGF23, GAK, GARNL3,
GATA6, GATM, GCN1, GIPC2, GJB3, GLB1L2, GLP1R, GLS2, GPX2, H4C7, HDAC1, HIF3A, HNF4A, HNRNPA0, HNRNPDL, HNRNPL, HOXA6, HOXA9, ICOSLG, INPP1, IRF3, ITGA6, KCNK1, KIAA0040, KIF1C,
KLF5, KLK12, KRT6B, KRT76, LAD1, LDLR, LOC100288758, LOC282997, LPCAT4, LRIG1, LRRC1, LSR, MAP2K3, MAPKAPK5, MGAT4B, MLEC, MORC2, MPST, MUC5AC, MUTYH, NAB1, NFX1, NTRK1, OMG, OSTF1,
OVOL2, PCDH11X, PDLIM5, PI3, PIP5K1B, PIWIL1, PKP2, PLBD1, PLCH2, PLEK2, PLEKHG6, PLPP2, PLS1, PPARG, PREP, PRSS3, PSIP1, QRSL1, QTGAL, R3HDM4, RAB25, RBBP9, RBM47, RDH11, RIDA,
RNF19B, RNF34, RPL23, S100P, SART3, SCLY, SDC4, SERPINB5, SF3A2, SFTPB, SH3YL1, SLC16A1, SLC1A1, SLC35A3, SLC37A1, SLC6A20, SLCO1B3, SLK, SMPD2, SNRPF, SPAG1, SPINK4, SPP2, STK16, TAOK2,
TCOF1, TESC, TFF1, TFF2, TFF3, THBS2, THEM6, TIMM13, TMC7, TMEM63A, TMPRSS2, TNFRSF11A, TNFSF14, TNIK, TNK2, TP63, TRIM15, TRPC7, TSPAN8, TTC19, TTLL12, TUBGCP2, UNC13B, VAPB, VPS37B,
VSIG10, ZDHHC3, ZNF232, ZNF813
